Organism: Mus musculus
Source: miEAA, NPInter mature

microRNAs (2):
mmu-miR-216b-5p, mmu-miR-205-5p

microRNA set: Chd4
